# ZNF540 (zinc finger protein 540)

Organism: Homo sapiens
Source: ChEA3 tissue library, ovary
Content: genes co-expressed with the factor in samples of this tissue

Co-expressed genes (300):
FBXW11P1, ADAM24P, AC115617.2, RP11-549B18.3, OR8K4P, Z95114.7, SDHCP4, PA2G4P2, ARHGAP42P2, AC098824.6, RP11-43P8.2, HMGB3P2, AC098817.5, SUPT20HL2, VDAC2P1, RP5-1059H15.1, UBE2V2P3, OR13Z1P, PTGES3P1, CTD-2207L17.1, RP11-340I6.5, SPATA17, RP11-548K12.2, CDK2AP2P2, TPM3P2,
OR7E41P, UGT1A2P, AC002519.6, AC018865.5, GUCY2GP, GOLGA6L10, CCNG1P1, LGALS9DP, HNRNPA3P10, AZGP1P2, RP11-472F14.4, PTMAP5, CTD-2651B20.4, KY, AC007325.1, AC017035.2, OR52L1, AC096664.2, LRRC37A14P, RPL6P30, ZCCHC4, RPLP1P13, CHORDC2P, NANOGP4, KRT18P8,
DPF3, KARS1P1, RPL21P5, FCHSD1, KRR1P1, TTC36, BCL2L10, PTGIR, RP11-576C12.1, GLDCP1, SNHG28, ADAM20, RP11-1267H10.2, DUX4L35, RPL23AP3, RP11-119H12.1, ZNF511, AC005795.1, CH17-78J1.1, BP-21201H5.1, IL18RAP, XXBAC-B476C20.11, YRDCP2, SLC31A1P1, CCT8P1,
HSPA8P4, CD300C, MTCO3P40, WDSUB1, YRDCP1, GBA3, RGN, AC007229.3, HNRNPA1P66, SMUG1P1, KPRP, CEP85L, DPEP2, AL135787.1, RP5-1099C19.2, PPP1R27, RAD23BP1, HINT1P1, CYP4F27P, SPAG16, RP11-667M19.9, CIBAR1P2, LIPT1, RP11-718B12.1, AIPL1,
IGKV1-8, IGKV1-13, RP11-506H20.2, KCNJ5, POU4F1, AC069368.3, RP11-2H8.3, CT45A2, AC092881.1, SMPDL3A, RP5-860F19.8, RP11-51L5.7, MTATP8P2, MASP1, RGS13, RP11-745O10.4, HMGB1P26, CKS1BP6, SNX19P2, PRR13P5, RP11-813P10.2, AP000568.2, GKAP1, MBL1P, GCKR,
SLC38A11, AF111168.1, KCNK17, OR7G3, NAT1, RP11-401N16.2, STK24, DDX50P1, RBBP4P1, ANKRD55, ZNF157, INSYN2B, RBBP5, RP5-1022E24.6, CHMP4BP1, CCDC91, ERP44, TUBBP10, PLA2G10, EEF1A1P3, XPNPEP3, MCU, DDX28, HOATZ, CLCN4,
CCDC83, RP11-39C10.1, GDPD4, RP11-206F17.2, PDLIM1P4, PCDHA9, TLNRD1, PZP, TMPRSS9, XXBAC-BPG116M5.17, CLTRN, HINT1, ARHGAP25, AGGF1, APOD, CRHR2, ELAVL3, AC006946.12, SOWAHB, EIF4A1P7, HLA-DRB6, NPM1P19, ZNF582, RSL24D1P1, WNT5A,
CTD-2370N5.3, SHBG, RP11-244E17.1, RP11-616K22.1, ZNF197, CCL15-CCL14, OR7E14P, RP11-781E19.1, RP4-756H11.5, KLKB1, ERCC4, ALOX12, RP11-267J23.4, SYNPO, RPUSD4, MGP, PRORSD1P, GREM2, SLC52A3, AMT, RP1-95L4.2, TAGLN2P1, CLRN3, SUMO2P1, LDHAP2,
APOM, GPX6, ZNF45, UBE2V1P1, GHRL, FRRS1, ALDH8A1, GYS2, FAM174A, PNMA2, RP11-181C21.4, MDP1, ZG16, PNPLA3, IYD, KRT18P7, RP11-411B6.6, LIMK2, SYT9, SUCLG2P2, IQGAP2, NIF3L1, CENPBD1P, KBTBD7, RP11-15H20.8,
CAGE1, SERPINC1, PINLYP, SNX31, SLC25A53, PRR23C, CYP4F2, MPPED1, TPT1P9, RP11-112J1.1, ZBTB3, PTK6, PTDSS1, FAM90A17, DRD1, HTATIP2, DDX53, LGALSL, G6PC1, ANTXRLP1, RRP8, ACOT1, SIGLEC10, PLGLB1, CEP164P1,
SLC7A14, GLUD1P2, PHB1P8, RP11-267M23.6, PTMAP8, GLIPR1L1, AKR1C8, HSPA8P7, GTF2H1, GRK5, FMO3, TJAP1, CENPCP1, RCN1P2, PON1, SLC4A8, FNDC5, ZNF136, APOC1, KLHL3, NEK1, AMD1P4, CFHR4, RPF2P1, TRDMT1,
RPS3P2, LRRC49, ZNF467, CTD-2006C1.10, PDE4DIPP4, C2orf42, FABP1, RP11-495P10.10, CYP2B7P, HNF4G, AC006486.9, ZNF8-ERVK3-1, HPD, KCNV1, AKR1A1, TATDN2P2, IFT54, RP11-1319K7.1, RP11-195E2.2, PAFAH2, RP13-582O9.6, ZNF577, DDX23, ANKRD53, APBB2
